Gene set: osteolysis involving bones of the lower limbs
Species: Homo sapiens
Database: Harmonizome dataset HPO Gene-Disease Associations
Link: http://compbio.charite.de/hpoweb/showterm?id=HP:0009139
Set type: phenotype
Association: gene-phenotype associations by mapping disease genes to disease phenotypes
Measurement: association by data aggregation

Genes (7):
- COL3A1 (collagen type III alpha 1 chain)
- MAFB (MAF bZIP transcription factor B)
- LMNA (lamin A/C)
- NOTCH2 (notch receptor 2)
- ZMPSTE24 (zinc metallopeptidase STE24)
- WNK1 (WNK lysine deficient protein kinase 1)
- MMP2 (matrix metallopeptidase 2)
